Organism: Homo sapiens
Source: miEAA, miRPathDB GO Biological process mature

microRNAs (4):
- hsa-miR-140-5p
- hsa-miR-199a-5p
- hsa-miR-199a-3p
- hsa-miR-296-5p

microRNA set: regulation of vascular endothelial growth factor receptor signaling pathway
